Disease: Ileal Diseases
Species: Homo sapiens
Database: DisGeNET, all sources
UMLS: C0020875
Class: Disease or Syndrome

Score 0.1 to 0.3 (1):
NOD2

Score below 0.1, mostly text-mined (13):
CSF2, HLA-DRB1, SAT1, CCL25, STAT3, TCF4, TCF7L2, TLR4, TNF, PHOX2B, CCR9, ZNF365, RBM45
